GO term: mitochondrial translational elongation
Species: Candida parapsilosis CDC317
Database: Gene Ontology annotations
Description: The successive addition of amino acid residues to a nascent polypeptide chain during protein biosynthesis in a mitochondrion.
Identifier: GO:0070125
Synonyms: mitochondrial translation elongation
Parent terms: is a translational elongation; part of mitochondrial translation
Aspect: biological process
Evidence codes: ISM sequence model

Genes annotated directly (24):
- tE(UUC)5mt: acts upstream of or within, ISM PMID:9023104
- tV(UAC)2mt: acts upstream of or within, ISM PMID:9023104
- tT(UGU)3mt: acts upstream of or within, ISM PMID:9023104
- tS(UGA)3mt: acts upstream of or within, ISM PMID:9023104
- tD(GUC)6mt: acts upstream of or within, ISM PMID:9023104
- tM(CAU)6mt: acts upstream of or within, ISM PMID:9023104
- tA(UGC)3mt: acts upstream of or within, ISM PMID:9023104
- tH(GUG)3mt: acts upstream of or within, ISM PMID:9023104
- tS(GCU)2mt: acts upstream of or within, ISM PMID:9023104
- tR(UCU)4mt: acts upstream of or within, ISM PMID:9023104
- tC(GCA)2mt: acts upstream of or within, ISM PMID:9023104
- tP(UGG)4mt: acts upstream of or within, ISM PMID:9023104
- tY(GUA)4mt: acts upstream of or within, ISM PMID:9023104
- tI(GAU)1mt: acts upstream of or within, ISM PMID:9023104
- tK(UUU)4mt: acts upstream of or within, ISM PMID:9023104
- tR(ACG)3mt: acts upstream of or within, ISM PMID:9023104
- tM(CAU)5mt: acts upstream of or within, ISM PMID:9023104
- tN(GUU)4mt: acts upstream of or within, ISM PMID:9023104
- tL(UAG)1mt: acts upstream of or within, ISM PMID:9023104
- tQ(UUG)4mt: acts upstream of or within, ISM PMID:9023104
- tF(GAA)4mt: acts upstream of or within, ISM PMID:9023104
- tW(UCA)1mt: acts upstream of or within, ISM PMID:9023104
- tG(UCC)3mt: acts upstream of or within, ISM PMID:9023104
- tL(UAA)3mt: acts upstream of or within, ISM PMID:9023104
